negative regulation of penicillin biosynthetic process
Aspergillus nidulans FGSC A4, Gene Ontology annotations

Any process that stops, prevents or reduces the frequency, rate or extent of penicillin biosynthetic process.

Identifier: GO:1900197
Synonyms: down regulation of penicillin anabolism; down regulation of penicillin biosynthesis; down regulation of penicillin biosynthetic process; down regulation of penicillin formation; down regulation of penicillin synthesis; down-regulation of penicillin anabolism
Parent terms: is a negative regulation of small molecule metabolic process; is a regulation of penicillin biosynthetic process; is a negative regulation of secondary metabolite biosynthetic process
Regulates: negatively regulates penicillin biosynthetic process
Aspect: biological process
Evidence codes: IMP mutant phenotype

Genes annotated directly (1):
- hdaA (histone deacetylase HDA1): acts upstream of or within, IMP PMID:17616629; IMP PMID:20219692
